Cell type: T cells, Intestine
Species: Mus musculus
Database: singleCellBase
Papers: Macrophage-tumor cell interaction promotes ATRT progression and chemoresistance
Tissue: Intestine

Markers, PMID 31848709 (1):
- Cd3g (CD3 antigen, gamma polypeptide)
